microRNA set: UGUAUAA
Species: Mus musculus
Database: miEAA, miRBase Seed family mature

microRNAs (1):
mmu-miR-568
